Organism: Danio rerio
Source: ZFIN single-gene phenotypes, by affected structure or process
Aspect: biological process

Genes whose perturbation gives this phenotype (1):
- prickle1a (prickle homolog 1a): (disrupted) knu3Tg + MO2-prickle1a ZDB-PUB-130125-1; (disrupted) knu3Tg + MO1-prickle1a ZDB-PUB-130125-1

Further genes annotated to more specific terms (214):
ache, adcy8, agrn, ahi1, alcamb, aldh1a2, als2b, anos1a, ap1s1, apc, appb, asah1b, ascc1, atl1, atoh7, bdnf, beyo, bln, bluk, boc, boj, brd, brek, capn1a, ccdc80l1,
ccsapb, cdh11, cdh2, cdh4, chd7, chodl, chp1, chrna1, clew, cln3, cnr1, cntn2, col19a1, col4a5, col6a2, col6a3, col6a4a, col6a4b, coro1a, cpsf1, cxcl12a, cxcl12b, cxcr4b, cyfip2, daam1a,
dagla, dcc, ddl, dhv, disp1, dla, dpysl2b, dpysl3, dusp26, dzip1, emx3, esa, exa, exosc3, exosc8, ext2, extl3, fam53b, fbxo5, fezf2, fgf19, fgf8a, flt4, fmr1, foxd1,
fus, fuzz, fzd3a, gars1, gas7a, gdf6a, gle1, gli1, gli2a, gli2b, glrx2, gmds, gna, grna, hnrnpr, isl1a, islr2, ist1, katna1, kctd13, kif15, kif22, kif5aa, kifbp, kof,
lama1, lamb1a, lamc1, late, lhx2b, loe, lpin1a, mapk3, mapk8ip3, mecp2, med12, mfn2, mib1, mich, mio, mir125b-1, miss, mkn, mmp14a, mmp2, musk, mycbp2, myf6, ncam1a, ncam1b,
ndr2, neurog1, nkx2.2a, nos1, notch1a, notum2, nrp1a, ntn1a, ntn1b, olfm1a, olfm2a, pax2a, pigk, pink1, pitpnaa, plod3, plxna3, ppp4ca, prdm14, ptch2, ptprfa, ptprfb, rb1, rbm7, rgd,
rgs4, robo2, robo3, rtn4a, rtn4b, rtn4r, scn1bb, scrib, sema3aa, sema3d, sema5a, shha, shir, slbp, slc17a6b, slc33a1, slc35b2, smn1, smo, spast, spg11, srrm4, st8sia2, tard, tardbpb,
tbx6, tcf7l1b, tenm4, tlcd3ba, tmem41b, tmem59l, tncb, top2b, tot, tpp1, tppp2, tps, trarg1a, trip4, ttn.2, ulk2, unm_p32cqeg, unm_tc265y, unm_tc38, unm_tj256, unm_tk48z, unm_tm147z, unm_tm276y, unm_tm43, unm_tm46z,
unm_tp32, unm_tv56, unm_tv59z, unm_tw3z, unm_ty31y, unm_ty6z, unm_ty77z, vangl2, vegfc, walk, washc5, wnt11, woe, zfyve26

Phenotype: neuron projection morphogenesis
The process in which the anatomical structures of a neuron projection are generated and organized. A neuron projection is any process extending from a neural cell, such as axons or dendrites.
Identifier: GO:0048812
Parent terms: is a plasma membrane bounded cell projection morphogenesis; part of neuron projection development
Child terms with annotated genes: axonogenesis (212); dendrite morphogenesis (2); neuron projection guidance (140); neuron projection extension (42)
